Relations of Homo sapiens ANKRD34C in curated interaction databases, through Pathway Commons

ANKRD34C interacts with ATP5F1C (BioGRID) [PMID 31536960]; COX7A2L (BioGRID) [PMID 31536960]; COX7C (BioGRID) [PMID 31536960]; CYC1 (BioGRID) [PMID 31536960]; HADHA (BioGRID) [PMID 31536960]; HADHB (BioGRID) [PMID 31536960]; MGST3 (BioGRID) [PMID 31536960]; MICOS10 (BioGRID) [PMID 31536960]; MTCH2 (BioGRID) [PMID 31536960]; NDUFA4 (BioGRID) [PMID 31536960]; NDUFA9 (BioGRID) [PMID 31536960]; NDUFS1 (BioGRID) [PMID 31536960]; NDUFS2 (BioGRID) [PMID 31536960]; NDUFS3 (BioGRID) [PMID 31536960]; NDUFS7 (BioGRID) [PMID 31536960]; NDUFS8 (BioGRID) [PMID 31536960]; NDUFV1 (BioGRID) [PMID 31536960]; NIPSNAP1 (BioGRID) [PMID 31536960]; NUDCD2 (BioGRID) [PMID 32665550]; PDHA1 (BioGRID) [PMID 31536960]; PDHB (BioGRID) [PMID 31536960]; PHB1 (BioGRID) [PMID 31536960]; PHB2 (BioGRID) [PMID 31536960]; RAB5IF (BioGRID) [PMID 31536960]; SCCPDH (BioGRID) [PMID 31536960].
ANKRD34C interacts with SPDL1 (BioGRID) [PMID 30258100]; TFAM (BioGRID) [PMID 31536960]; TOMM40 (BioGRID) [PMID 31536960]; TOMM5 (BioGRID) [PMID 31536960]; UQCRC1 (BioGRID) [PMID 31536960]; UQCRC2 (BioGRID) [PMID 31536960]; UQCRQ (BioGRID) [PMID 31536960]; VDAC2 (BioGRID) [PMID 31536960]; VDAC3 (BioGRID) [PMID 31536960].